# regulation of cholesterol transport

Organism: Gallus gallus
Source: Gene Ontology annotations
Aspect: biological process
Evidence codes: IEA electronic annotation

Any process that modulates the frequency, rate or extent of the directed movement of cholesterol into, out of or within a cell, or between cells, by means of some agent such as a transporter or pore.

Genes annotated directly (2):
- APOA4 (apolipoprotein A4): involved in, IEA
- OSBPL6 (oxysterol binding protein like 6): involved in, IEA

Further genes annotated to more specific terms (28):
EEPD1, ADIPOQ, SHH, SIRT1, LIPG, ABCA3, ABCA1, ABCG4, PTCH1, SCP2, CAV1, ABCA2, ABCA12, ABCA5, NUS1, LAMTOR1, ABCB1, TMEM97, APOA1, APOA1BP, LDLRAP1, PCSK9, ARV1, EGF, PLTP,
ABCG1, ABCA13, NR1H3

Identifier: GO:0032374
Parent terms: is a regulation of sterol transport
Regulates: regulates cholesterol transport
Child terms with annotated genes: regulation of cholesterol efflux (17); negative regulation of cholesterol transport (4); positive regulation of cholesterol transport (19); regulation of intracellular cholesterol transport (7); regulation of cholesterol import (2); regulation of reverse cholesterol transport (1)
